Phenotype: optic recess
Species: Danio rerio
Database: ZFIN single-gene phenotypes, by affected structure or process
Description: Lumen of optic stalk.
Identifier: ZFA:0000049
Synonyms: optic recesses
Parent terms: is a anatomical entity; is a anatomical space; part of telencephalon
Aspect: zebrafish anatomy

Genes whose perturbation gives this phenotype (2):
- aus: (increased size) aus<t294> ZDB-PUB-990507-9
- ctnnd2b (catenin delta 2b): (neuron mislocalised) rw0Tg + MO2-ctnnd2b ZDB-PUB-141205-3; (spatial pattern) ctnnd2b<zf4049/+>; rw0Tg (TL) ZDB-PUB-230719-42; (neuron mislocalised) rw0Tg + MO1-ctnnd2b ZDB-PUB-141205-3; 4 more
